Organism: Rattus norvegicus
Source: Rat Genome Database disease ontology annotations
Evidence codes: ISO sequence orthology

Genes annotated directly (1):
- Foxp1 (forkhead box P1): ISO from OMIM; ISO from ClinVar PMID:16199547

Disease: intellectual disability-severe speech delay-mild dysmorphism syndrome
A syndromic intellectual disability characterized by global developmental delay with moderate to severe speech delay, dysmorphic craniofacial features, and gross motor skill delays that particularly affects expressive speech that has material basis in heterozygous mutation in the FOXP1 gene on chromosome 3p13.
Identifier: DOID:0111331
Synonyms: FOXP1 haploinsufficiency; FOXP1-RELATED CONDITION; FOXP1-Related Neurodevelopmental Disorder; FOXP1 syndrome; IDDLA; intellectual developmental disorder with language impairment and with or without autistic features
Parent terms: is a autosomal dominant disease; is a syndromic intellectual disability; is a autistic disorder; is a Language Development Disorders
